# rectal hemorrhage

Organism: Mus musculus
Source: Mouse Genome Informatics, Mammalian Phenotype annotations of single-gene genotypes

bleeding in the rectum

Genes whose perturbation gives this phenotype (12):
- Apc (APC, WNT signaling pathway regulator): Apc<tm1Rak>/Apc<+> PMID:8090754; Apc<tm1Cip>/Apc<+> PMID:15502862; Apc<tm2.1Rak>/Apc<+> PMID:17002498
- B3gnt6 (UDP-GlcNAc:betaGal beta-1,3-N-acetylglucosaminyltransferase 6): B3gnt6<tm1Lx>/B3gnt6<tm1Lx> PMID:17517967
- Ffar2 (free fatty acid receptor 2): Ffar2<tm2Lex>/Ffar2<tm2Lex> PMID:19917676
- Il2 (interleukin 2): Il2<tm1Hor>/Il2<tm1Hor> PMID:7595226
- Map3k8 (mitogen-activated protein kinase kinase kinase 8): Map3k8<tm1.2Gkl>/Map3k8<tm1.2Gkl> PMID:23064365
- Muc13 (mucin 13, epithelial transmembrane): Muc13<tm1.1Mamg>/Muc13<tm1.1Mamg> PMID:21636645
- Muc2 (mucin 2): Muc2<wnn>/Muc2<+> PMID:18318598
- Myd88 (myeloid differentiation primary response gene 88): Myd88<tm1Aki>/Myd88<tm1Aki> PMID:17408640
- Nlrp6 (NLR family, pyrin domain containing 6): Nlrp6<tm1Macha>/Nlrp6<tm1Macha> PMID:21593405
- Runx1t1 (RUNX1 translocation partner 1): Runx1t1<tm1Fc>/Runx1t1<tm1Fc> PMID:11463846
- Tlr2 (toll-like receptor 2): Tlr2<tm1Kir>/Tlr2<tm1Kir> PMID:17408640
- Tlr4 (toll-like receptor 4): Tlr4<Lps-d>/Tlr4<Lps-d> PMID:8982246; Tlr4<lps-del>/Tlr4<lps-del> PMID:8982246

Identifier: MP:0003293
Synonyms: rectal bleeding; rectal haemorrhage
Parent terms: is a large intestine hemorrhage
